Organism: Canis lupus familiaris
Source: Gene Ontology annotations
Aspect: biological process
Evidence codes: IEA electronic annotation

Genes annotated directly (2):
- HAND1 (heart and neural crest derivatives expressed 1): involved in, IEA
- HAND2 (heart and neural crest derivatives expressed 2): involved in, IEA

GO term: cardiac right ventricle formation
The developmental process pertaining to the initial formation of a right cardiac ventricle from unspecified parts.
Identifier: GO:0003219
Parent terms: is a cardiac ventricle formation; part of cardiac right ventricle morphogenesis
